corneal disease
Drosophila melanogaster, Alliance of Genome Resources disease annotations

An eye disease that affects the cornea, which is the transparent surface of the eye that assists in light refraction.

Identifier: DOID:10124
Synonyms: corneal diseases
Parent terms: is a eye disease
Child terms with annotated genes: pterygium (5); sclerocornea (9); ring dermoid of cornea (1); keratoconus (5); corneal neovascularization (6); corneal dystrophy (40); keratitis (13); Corneal Opacity (9)
Evidence codes: IEA electronic annotation

Associated genes (4):
- Tl (Toll): marker via orthology, IEA based on Tlr2 (Rno)
- Toll-9 (Toll-9): marker via orthology, IEA based on Tlr2 (Rno)
- Tehao (tehao): marker via orthology, IEA based on Tlr2 (Rno)
- tap (target of Poxn): implicated via orthology, IEA based on NEUROG1 (Hsa)

Further genes annotated to more specific terms (69):
alphaTub84B, alphaTub84D, alphaTub85E, Capr, Cat, CatB, CG31637, CG42638, CG43366, CG8197, CG9109, CG9550, croc, Cyp4aa1, Cyp4ac1, Cyp4ac2, Cyp4ac3, Cyp4ae1, Cyp4c3, Cyp4d1, Cyp4d14, Cyp4d2, Cyp4d20, Cyp4d21, Cyp4d8,
Cyp4e1, Cyp4e2, Cyp4e3, Cyp4g1, Cyp4g15, Cyp4p1, Cyp4p2, Cyp4p3, Cyp4s3, da, Ddr, dpp, Elo68alpha, Elo68beta, fab1, Gel, grh, heix, Hml, if, l(1)G0196, mfas, Mmp2, Ogg1, okr,
ovo, p53, P5cr-2, P5CS, Plc21C, Prx3, Ptx1, Pvr, Pxn, qua, sd, smal, Spn85F, spo, spok, Tollo, toy, Trpml, zfh1
